microRNA set: rno00010 Glycolysis Gluconeogenesis
Species: Rattus norvegicus
Database: miEAA, miRWalk Pathways mature

microRNAs (1):
rno-miR-122-5p
